# 5-oxoprolinase (ATP-hydrolyzing) activity

Organism: Schizosaccharomyces pombe
Source: Gene Ontology annotations
Aspect: molecular function
Evidence codes: IBA biological aspect of ancestor

Catalysis of the reaction: 5-oxo-L-proline + ATP + 2 H2O = L-glutamate + ADP + 2 H+ + phosphate.

Genes annotated directly (2):
- SPOM_SPAC11D3.15 (ATP-hydrolizing 5-oxoprolinase): enables, IBA
- SPOM_SPAC11D3.14C (oxoprolinase): enables, IBA

Identifier: GO:0017168
Parent terms: is a hydrolase activity, acting on carbon-nitrogen (but not peptide) bonds, in cyclic amides
